Gene list: positive regulation of macromolecule metabolic process
Species: Homo sapiens
Database: Harmonizome dataset GO Biological Process Annotations 2015
Description: Any process that increases the frequency, rate or extent of the chemical reactions and pathways involving macromolecules, any molecule of high relative molecular mass, the structure of which essentially comprises the multiple repetition of units derived, actually or conceptually, from molecules of low relative molecular mass. (Gene Ontology, GO_0010604)
Link: http://amigo.geneontology.org/amigo/term/GO:0010604
Set type: biological process

Genes (2377):
EAF2, REL, TNFSF8, NR6A1, GALR3, STN1, PPP1R15A, STAT1, BRCC3, TP53, EYA3, EDNRB, NFKB1, SNW1, TBX3, PPP3CB, AKT1, IRF1, NHLH1, SLC26A9, SOX4, CDC25B, NFYA, NR0B2, SMC5,
SUPT6H, FOXC2, PSMB1, IRF5, THOC1, NOL11, SIX6, TFAP4, MAP3K21, TREM2, DIRAS2, SGMS1, HSF1, CD46, HELT, PSMA5, HMGB2, FCER1A, MORF4L2, CD44, MST1R, ACVR2A, TNFAIP3, HNRNPD, KMT2D,
PAX3, ARNT, MAP3K5, ADCY1, TOB1, NEUROD6, AVPR2, KISS1R, DVL2, CRTC2, EDN3, SART3, CTDP1, S1PR1, BCL10, OTX2, PTEN, PLCG1, PSME4, PAF1, PRKACB, SRPRB, JUP, SMARCA1, PRR5,
RIPK1, MOB2, SEC16B, CIDEB, OAZ3, NFE2L1, CRKL, PRICKLE1, BARX2, SMURF1, PLAGL1, MAPK7, ETV5, MAP3K20, NTRK3, GDF10, DTHD1, CDK2, EGR1, MARK2, NRDC, EZH2, NOD1, CCNC, FGFR4,
DRD3, XRCC6, SOX17, PSMA6, CSNK2A1, HSPA5, NFIC, CAPN3, CLN6, ZFPM2, FNIP2, NSF, MCF2L, SPAG9, WNT10A, EPHX2, MTF2, ADRA1B, DYRK1B, AHRR, NELFE, NCOA7, IL6R, CDKN2B, IRS2,
MEOX2, NLRC5, MAP3K11, BTG2, DDX17, WFS1, SEMA7A, ANGPT1, TAF8, KAT2A, CSK, UACA, ADAM8, GABPB1, ELOC, HOXD8, SCAP, VEGFC, ARID3B, CDK5RAP2, GGA1, LHX1, IHH, CNN2, HMGA1,
ATF2, PBX1, TFAP2B, EFNA1, TFAP2A, ITGB8, XIAP, NCOA4, IL6ST, CNBP, NR2E1, RICTOR, GALR2, SELE, ZBTB17, CAMK4, STX5, ABRAXAS1, TLR2, NAA16, HOXD10, GTF2H3, SPAG8, NAA15, S100A9,
SEC31A, CSRP3, ARRB2, PARP16, PKN1, EIF2AK3, PSMB3, TAL1, SNAI1, SSR1, GTF2H1, THBS4, ADAM9, NIF3L1, RBM22, GNAI2, GCG, MAPK8IP3, IFNA7, TXK, LDB1, POMC, BTRC, ARF4, CNOT1,
MYF6, SETMAR, IGF1, KAT6A, TBX5, ALX1, NDFIP2, POLR2J, CUX1, HSP90B1, HEY1, AVPI1, UBA52, RNF8, EPGN, FGF10, SERPINB7, PSMD8, PPP1R16B, AGO1, YAP1, CCR7, CARTPT, RETN, NEK1,
CREB3L4, PCOLCE, CAND2, PLK3, NANOS3, SPIC, ERCC3, C6, RAB1A, UQCC2, CDK8, HMGB1, EMP2, CNTN1, RHBDD3, BOK, STK16, DISC1, ZNF496, KIDINS220, CASP7, BRMS1, CD3E, CBFA2T2, KDM3A,
WNT7A, PSMD13, ZC3H12A, BRAF, CDK7, GDF11, MAFA, ZFP36, CTDSP2, CAMP, FLCN, IFNL1, SNAI2, CAV1, NR3C1, ASXL1, CD36, ELK3, JUN, RTF1, NLRP12, MED25, POLR2B, CXXC1, MMP9,
GSK3A, DDX41, ZNF384, ZNF462, EGFR, PPP3CA, RFX6, AATF, ARFGEF1, ITCH, SPI1, RBPJ, TCF7L1, FGF18, CFLAR, LEF1, SFRP2, TGFBR1, TERF2, FSHB, CDX4, BACH1, SNX9, PLK2, PBX4,
PRELID1, DRD2, AMH, GDNF, ETV4, CUL4B, NSMCE2, AXIN2, TNFSF4, NELFB, MAP3K1, SHOX2, RNF6, CTC1, NPM1, DYRK2, KMT2B, MYOD1, TERT, AAMDC, CHP2, MDK, PDGFRB, NR2C2, THPO,
IFT57, SMAD2, NRK, FGF13, GDF3, CTBP2, PHF5A, IFNA6, BAD, NR2F1, AGTR1, NANOS2, CDK5RAP3, DNAJC2, MICAL2, PLA2G10, PIWIL2, EIF5A2, ADRA2C, PKNOX1, ITGA8, PLAUR, DLG1, BRD7, IRF2BPL,
GRM1, BMPR1A, ERBB4, TCEA2, BIRC2, UBE3A, OGT, BARD1, ABI1, UIMC1, FAM170A, OAZ1, TEF, MAP4K2, LEO1, ASCL1, HINFP, RPS6KB1, ZIC1, CUL3, SAA1, NPNT, MLLT10, SDC4, TGFB2,
DDRGK1, KLF4, BCL9L, TNNI2, IRAK1, LCK, NFKBIA, NPTN, MAPRE3, ARID4B, FBXO5, ONECUT1, MAP4K1, PTPRC, MAVS, CRX, TBC1D5, NIBAN1, ADRA2B, PDCD2, DDX11, ADORA2B, MAF, RAB27A, TLR3,
MAPK12, POLR2D, GDF1, ARHGEF11, NCOA6, LHX2, OLFM1, IFNA16, ANKRD1, IKZF1, GLI2, HOXD3, BABAM1, MED16, SEPTIN4, FOXD3, WBP2, PLK1, PSMC4, MAP3K9, PPARD, C1QBP, DAZ1, HEYL, NDP,
IRF7, MAMSTR, MED14, ZNF639, SIX1, TCEA1, LACRT, NKX2-3, RBM4B, RPS6KA5, GRM4, BCL2L11, NKX6-1, MAML2, MAPKAPK5, HTR2B, MYBL2, PFN1, KITLG, FOXC1, CLOCK, RFXAP, CDH3, PML, HOXA5,
CAMTA2, MAPK14, RNF40, PDE6H, NANOG, EREG, MYSM1, ESRRB, PER1, CDKN1B, CCNQ, ASPH, NBN, POU2F3, PSRC1, HTR2A, PPP2R5B, VHL, PIK3CD, TRADD, CCBE1, LPAR3, RAF1, IL1B, TADA3,
RUNX1, RB1CC1, FZD1, CHD1, CRLF1, HOXD9, HEY2, PSMB4, NHLH2, TFDP2, TAF4, LPAR1, HRAS, ETS1, PSME2, GAB1, CCL2, KRAS, PRKAR2B, GLMN, LBP, LMNA, TASP1, HIF1A, PSMB9,
TNK2, ANAPC4, ANP32B, RUVBL2, CTSH, STAT5B, IL33, PIK3CB, TET2, AIFM1, P2RY1, PNPT1, INSIG2, DOK7, ONECUT2, RXRA, EIF2S1, ATF6, TNFAIP1, SCYL2, CALCA, DAPK1, DNAJB9, ATF3, FLT4,
NPAS4, CREBL2, NRG1, PSMD7, AIMP2, SNCA, PRKAG2, CLEC3B, ANKAR, CSRNP3, UBE2S, ITGA5, CDC16, TPD52L1, SHC1, CEMIP, DNMT3B, BPTF, NIPBL, RAPGEF1, UBE2E1, NSMF, INO80, CSF2, TRAF7,
AJUBA, MMP14, PIM2, ICE1, DND1, CCNT1, MED12, BBS7, RNF10, IKZF4, RBPMS, HOXC11, NRAS, ONECUT3, RRN3, HES3, MAML1, CAV3, MYO6, CGA, CCDC22, LIN28A, PAK2, IGF1R, HES1,
MAP3K12, CREBBP, NFAT5, PELI1, GPBP1L1, RAC1, NTRK1, GLIS3, MET, ABHD14B, FGF21, APOA2, STRADB, SRPK2, DTNBP1, SOX9, TOX3, SOX12, PPP2R3C, CEBPG, FKBP1A, FGFR1, TLR8, UBE2L3, PELI2,
FZD5, ATMIN, MED30, TGFB3, CCNK, DLX2, ZNF287, GPRC5B, RPS9, MRE11, DYRK1A, DDIT3, FOXK1, SMARCC1, TNFRSF11A, CD81, C3, PTH, CTCF, FNTA, LAMTOR2, HGF, NEK5, LMO4, RASSF5,
HDAC5, KDR, SHC2, ARNT2, FGF9, IL11, FADD, CYP26B1, PSMA4, TP63, BCAR3, NEUROD2, PYCARD, KLF12, PAX5, MED4, PPM1A, KLF2, PHF2, SUPT16H, PDGFB, IL20, PSMA8, ELOB, FGFR2,
NR1H3, ELF3, SORL1, SMARCC2, TNKS2, IRF4, FIZ1, TFAM, POLR2C, ELL, PRKD2, TAF1, ZNF746, GCM1, HAND2, DAP, POU2F1, MZF1, NOX4, NEUROG1, ACADVL, SMARCB1, ITGA1, FAS, NSMCE3,
EEF2, GSAP, MDM2, CDCA2, AGTR2, UHRF1, ELAVL1, AURKAIP1, DDX5, CARF, HNF1B, ITLN1, TPX2, MTOR, YIF1A, HOXB1, LMO1, CSF1R, E2F5, SALL1, CCK, SNF8, ADCY7, TGFA, SUMO1,
CPEB3, NR2E3, POU4F3, NLRP3, DHX36, ZNF516, PDX1, CLSPN, CASP10, IGFBP1, MYDGF, LBH, TSPYL5, CXCL8, LHX3, UPF3A, PSMA1, EIF5A, FOXK2, POLR2E, CRIPTO, WNT3A, NR2F2, ESR1, JAG1,
MYOG, CXCR4, IL21, STAT5A, SOAT1, SIX2, KEAP1, LHX5, TRA2B, GSX1, TLR4, FPR1, PRKAR2A, NGF, FOXH1, DNM2, TIRAP, CSRNP2, KLHDC3, E2F3, PTGES2, STOML2, PELP1, TERF2IP, BLM,
CCR2, ALX4, GLMP, ZSCAN21, UBTF, HOXA2, TP53INP2, CASP8, RASD2, SF3B4, THRB, PLAGL2, EAPP, SPDYA, BCAS3, PSMD6, MLST8, IL13, ACE, BABAM2, FAM162A, NFYB, SUPT5H, MEIS3, BRD4,
HOXB9, RFC1, SETX, BCL11B, IL15, VDR, RPS6KA3, UTP15, MALT1, NOS1AP, CCN1, PSMC3, TRIM24, RARG, HNF1A, ETS2, OTX1, RAP2A, SS18L1, GPBP1, FBLN1, NRF1, EIF2A, PIAS4, EFNA5,
INSR, PLA2G6, FLT3LG, ANAPC7, PSMD9, TNFSF11, POLDIP3, CCND2, KHDRBS1, ROR2, PICK1, CDK5R2, ATG14, TNFSF13, PABPC1, NOTCH4, ZNF423, MESP2, UBE2N, DVL1, WRAP53, LRRC32, ERBB2, RUNX2, APLF,
GBA1, MYF5, PAK3, RNF20, SERPINB9, ITGA6, GTF2H4, SNRNP70, TCF12, SRF, LEFTY2, PRR5L, NFATC1, PAX2, TBC1D10A, USF2, PITX1, NR1I3, BCL2, IL12A, WAC, POLR2I, STK3, MPV17L2, IFNA17,
MAGI2, FGF19, LCN2, THBS1, GNG3, HSPBP1, HNRNPAB, PRDM9, ACVRL1, PPARA, HACD3, MAP3K13, LUM, PIDD1, PSMD4, SOX8, VCP, TBR1, LEFTY1, SLC50A1, FLT1, MT3, CDC23, BMAL2, DOCK7,
STUB1, ADRA2A, RARRES2, OSR2, RORC, RIMS2, C5AR1, FOXM1, CENPK, PRMT2, WNT16, SUMO3, S1PR2, PRKAA1, DUSP19, AURKA, IL26, RNF139, MAP2K2, ANAPC2, MEOX1, YAF2, AKAP9, LCP2, SMARCA2,
NEURL1, CHURC1, GSK3B, PRKCA, DAB2, VGLL2, NKX2-1, WWOX, BCL9, MELTF, TOLLIP, HOXC13, GDF15, MED6, THOC5, MAP2K5, EED, NOS1, CUX2, IFNE, TBC1D7, PDCD10, PRKACA, PPRC1, CHUK,
ADCY6, TFAP2C, PRPF6, TAF15, KLKB1, EXTL3, HDGF, ING1, PATZ1, PCNA, CELA1, IFNW1, BMP2, TICAM1, TBX20, INHBA, WT1, TP73, CRTC1, HOXA1, ATG10, MSX1, BSX, PERP, MSTN,
PSMC5, RGMB, IFNA8, AIRE, RPS27L, MAP3K3, MAPK9, CCNA2, GRM5, EPCAM, PLGRKT, NCOA3, PRDM1, FOSL1, NEDD4, GADD45B, HIPK2, TAF11, SMAD9, HSPH1, NLRP2, PASK, SLC51B, ZP4, WNK3,
TFEB, PXYLP1, RIGI, NR1D2, PSMC2, FGF7, NUCLEOLIN, SNX1, TBX19, PITX2, SUPV3L1, RAMP3, AFF1, DEAF1, EHF, EDN1, OSM, BCDIN3D, CCND1, EBF2, CASP3, HELZ2, NLRP1, TBL1X, RAPGEF3,
PIK3R1, MITF, ILK, RPS6KA4, PADI2, NOBOX, SYVN1, PAX8, TAB2, MAPK8, CD34, LARP1, MAPK1, RARA, HIP1, PSMB10, WIPI1, CREB3, TLN1, IL7R, NEUROD1, SCRIB, EIF5AL1, ARID4A, OAZ2,
GDF6, PROX1, PPARGC1B, FLT3, PINK1, BMP4, ZMIZ2, CRP, GPLD1, AREG, LATS1, PSEN1, YWHAH, ARAF, LEP, CASP1, RELA, HOXA10, SOX5, DBP, SUPT3H, OSBPL7, QKI, MAP2K6, TBK1,
IL1RN, NODAL, ARRB1, GPC3, NR4A2, CACUL1, PRKDC, PAWR, LPIN1, ILF3, PTPA, ITGB1, FZD8, RCHY1, ASH2L, RSPO1, BMP8B, KLF6, RNF111, IL17F, NSD1, IRF8, PTK2, ELK1, MAP3K19,
SQSTM1, ADRB2, PSMA7, BCL2L12, NR1D1, CDX1, ERBB3, GATA3, HMGN5, SMAD3, SSRP1, PSMD12, PRKCG, MEF2C, MED21, FRS2, MSN, NCOA2, NCK2, ESRRG, MZB1, MESP1, ING2, NDUFA13, PHF8,
EGLN2, SOX11, MECOM, HMBOX1, HDGFL1, BRCA1, IRAK2, TFDP1, SLC30A9, WNT8B, CELF3, SPHK1, COMMD1, NUFIP1, GOSR2, RWDD3, PIK3CG, HDAC3, MGMT, MAFB, HOXA13, POPDC1, ZNF398, KIF14, CDH13,
ROBO1, MAGEC2, CR1, IGBP1, APOBEC1, ATP6V0D1, SERP1, NOX1, NR1H4, SERPINB3, RAB7A, GATA2, IL23R, PID1, PPM1F, DHX33, MNAT1, FOXL2, NELFCD, ATAD1, BCLAF1, LRRK2, CDC7, FCER2, RSF1,
CALR, FLI1, CCN2, TNFRSF10B, NTF3, CITED2, RHOG, PSMD11, TFAP2E, H2AX, AKTIP, NOD2, MLXIPL, BCL2L10, GAS6, DUSP26, MEFV, ATRX, PDGFA, ADCY3, FOXI1, PIK3R5, HES5, RALB, PITX3,
TNIK, TEAD3, MAP2K3, CHI3L1, PHF1, RASGRP1, CDC27, ELF4, AHR, PRKCZ, WNT2, IL4, DBF4B, TNFRSF13C, PCOLCE2, TCF21, C4BPB, CCNT2, CXCL10, PXN, LYL1, CDK9, CCNE1, TP53INP1, NCKAP1L,
MMD2, BID, CEP290, ANGPT4, HMGN1, CSF3, ZIC3, SMARCD3, PYGO1, CIITA, TBP, RARB, SENP2, F2, PDGFRA, ACVR2B, TNIP1, SYMPK, LRRK1, FNDC1, ADCYAP1, IER3, ELANE, SS18, CD38,
SFRP4, COP1, NR4A1, FOXE1, CD40, CRH, EIF2AK2, SORBS1, SRPRA, ADAR, SBK2, ZNF148, IFNG, ECT2, PICALM, TRAF2, EHD4, TCF7L2, PROM2, ATXN7, TAOK2, RBPJL, PLCE1, ZPR1, HSPD1,
UHMK1, CLIP3, HOXB4, SHH, IRS1, OGA, CDK6, ING5, RFX4, PARP3, DRD4, COA3, SIRT2, GDF7, KLF7, MDFIC, THRA, E2F8, PCID2, MEF2A, USP5, FBXW11, LRP8, SPRY2, ACER2,
UNC119, CTR9, KLF15, GRHL2, TAF2, CDK5R1, MAPKAPK2, KIT, GSN, JADE1, FIS1, KCNE2, E2F7, LPIN2, MED1, EBI3, ZEB2, HHEX, NLRC4, PAXBP1, SUMO2, PIP, MRTFB, SOX2, NELFA,
ECE1, ATG4B, EN2, ITGB1BP1, TRIM32, SMYD3, IFNA21, ICE2, TAOK1, MECP2, EYA1, TRIAP1, RBM15, UCN, CHD8, RPS6KB2, PIK3R2, TRERF1, FN1, SMAD7, EPAS1, CALCOCO1, CAVIN4, STAT4, MEF2D,
ELL3, NEUROG3, HGS, RFXANK, RACK1, PCSK9, HEATR1, TNFRSF1B, ZNF268, PCBD2, PSMA2, VIP, TCF3, MYC, ICAM1, TNIP2, E2F4, SREBF2, C1QTNF2, BMPR2, BMAL1, STK4, ADCY2, AGT, ATF1,
SAFB, EP300, RIPK3, PAX9, TFE3, UQCC1, RNASEL, CAND1, CSNK2B, HYAL2, UTF1, ALK, HSF2, IGF2, CEBPB, RXRG, INHBB, ASF1A, IQGAP3, CRTC3, EBF3, APC, IL23A, NUP62, F3,
CREB3L1, STAT6, GH1, USP16, RBM20, WHRN, ACD, GLI1, ZFP36L2, NKX2-8, DAB1, CNEP1R1, ZFAT, NFATC2, NKX2-2, EZR, WDR5, CELF4, POLR2G, IL17A, CSNK1D, DBNL, KDELR3, BMP8A, PRKCD,
TATDN2, AKIRIN2, SRCIN1, ENY2, TET3, MUSK, RBMXL1, PSMC1, PIK3R6, RAN, OVOL2, RLF, ZBED3, PSMB6, NRL, PSMD14, MKX, MACROH2A1, IL2, JDP2, ANK3, PFN2, LRRTM3, ABLIM1, SLC11A1,
TAF7, CARD14, CCL5, FEV, POU3F3, CREB3L3, ACVR1C, ZNF750, FURIN, PAIP1, HYOU1, KAT5, CENPE, ABL1, BAX, ID4, CD80, DICER1, SOX15, KMT2E, RIPK2, CEBPD, EOMES, CREM, PARM1,
HMOX1, SIX4, GFPT1, PPP2CA, ANAPC10, MTA2, SAMD4A, SOX10, KDM8, ERN1, RORA, HSPE1, POU4F1, IL18, LPIN3, PRKN, TP53BP1, TPR, PSMB7, GATA5, TXN, SYK, ADIPOQ, MAPK3, MAP3K7,
TNFRSF1A, VAPB, SP100, ATAD2, CREB3L2, HMGA2, NR1H2, RASL11A, GABPA, TENM1, AKT2, SKP1, UBE2D1, GLI3, RPS6KA1, TAOK3, CD3D, ERCC6, EGLN3, MLLT11, SLC9A1, EDF1, RELB, SATB2, XBP1,
CTF1, IKBKB, CIRBP, COPS5, TRAF4, CCDC62, U2AF2, TAB1, IL5, NCBP2, KDM5A, PSMD5, HSPA8, TEAD2, IFNK, SVIP, NANOS1, PSMB5, PDIA6, ANKLE2, FOXO4, GHRL, KCTD13, NEDD4L, FUBP1,
ARL6IP5, WWTR1, TNRC6C, SIRT7, GPER1, PSMB2, GATA6, F2RL1, DCAF6, HOXB5, MOSPD1, KMT2A, TPP1, PARK7, CRADD, RGCC, TRIB2, NAT8, PREB, C4BPA, COL4A3, LTB, CYTL1, GDF2, ATP5IF1,
GCLC, PRPF19, WNT10B, TSPYL2, JUNB, LIF, MEN1, BHLHA15, CAMKK2, WNT11, VIM, NAT14, PPP1R12A, FBH1, ERCC2, EPM2AIP1, FOXO1, RBM3, PRR16, MAP2K4, HNRNPLL, BCAP31, LRRN3, JAK2, STING1,
JAK3, CDC26, IKZF2, ZFAND2A, TESC, MUC20, FZD2, ESPL1, PLP1, BRDT, EPO, NPAS3, FSTL3, PPP3R1, AICDA, ADAM17, DLC1, TNFSF15, TBX6, NFE2L2, NUPR1, INPP5K, GDF5, RPS6KA2, CCDC88A,
GCK, SERTAD2, MBTPS1, ZBTB16, TBXT, HNRNPK, CACYBP, CDC42, ZFP64, DYNAP, RPTOR, PSMD2, CASP14, CSF1, EIF4A3, RPRD1B, ATG7, PAK1, HIVEP3, TRAF6, BMP15, APEX1, CLU, CASK, YEATS4,
MTF1, CDC14B, ARHGEF2, FNIP1, TNC, CARD11, UBB, APP, NR5A1, BIRC7, GRHL1, HOXA7, MIXL1, PARP1, ADM2, HAS3, MYB, VSX2, IL6, SOX7, CRK, CREB1, DDR2, FGF8, PLSCR1,
PAXIP1, NKD2, NFE2, NFKB2, DLX5, ANAPC11, RNF187, EGR2, RAPGEF2, RBMX, MAP4K5, SIN3A, MAP2K7, PCBD1, AZU1, MTCH1, NFIX, GAL, WNT1, DAB2IP, SMAD1, ADCY4, SP3, IL34, SMARCAD1,
BCL2L13, CD276, TEK, TNKS, GTF2F2, ANXA2, DLGAP5, TRIM28, BIRC3, CCNY, FOXO3, ZFPM1, PIN1, PSMD1, RAD51, AR, HOXA11, PHOX2A, NPM2, F12, LGR4, FGF1, HEXB, SEC14L2, PLPP3,
FANCI, FBXW7, CYCS, KLF5, KNDC1, H1-5, BRCA2, ARID3A, NCOA1, BARHL2, RAMP2, AGRN, DIABLO, DAZAP1, HSP90AB1, SCX, GUF1, SRY, TTK, RBL1, COA8, NCBP1, S100A12, SASH1, PDPK1,
THRAP3, DAZL, GABPB2, TNRC6B, PIAS1, BCL6, APBB1, RAX, SIRT1, POT1, RNF180, PSMB8, TAF9, PPP1R7, CDK2AP1, ASNS, MRPL12, BMP10, USP22, LTF, POLR2F, MOS, TFAP2D, SOCS4, SOX6,
KDM7A, MBTPS2, MC1R, PPARGC1A, STRADA, ITGB3, YWHAB, FZD10, YY1, UBE2V2, PRKCQ, REST, CREB5, UBC, CD28, MTPN, CAMK1, TOP2A, MYLK2, LPAR2, DLL1, MYRF, POU3F2, IFNA10, TWIST1,
AIM2, RIMS1, STIL, ABLIM2, CUL7, SFRP1, SMO, NFATC4, CHP1, ENG, HSF4, ARAP1, SERPINE1, CEBPZ, KDM1A, TCF4, HDAC6, IFI27, CARD8, TLR1, GRHL3, GRIN1, STRA13, RNF4, NRIP1,
ANAPC5, DNAJB11, VAMP3, POLR2K, MYCN, NEUROG2, ADIRF, LMNTD2, IST1, FOXF2, CHEK2, FOXP3, PGR, IMP3, PSMB11, PLCB1, HDAC4, FOXJ2, HTRA2, SLC40A1, CNOT7, GLIS1, TGFBR2, ATXN1, BAG4,
GNL3, CHD6, DACT1, RLN2, CAPRIN2, PSME1, HDAC1, ELF5, EXOSC3, MAZ, SP7, EVX1, CEBPA, ATP2B4, PYM1, PIAS3, TMEM161A, TBL1XR1, SRC, MYOCD, NFATC3, CDKN1A, PDIA5, APAF1, ETV1,
LRP6, CDC73, MYBL1, FOXA2, EN1, ZFP91, RFX3, PKD1, CASP2, INHA, ABRA, FUBP3, ATF7IP, MAP3K2, PIK3CA, CITED4, ARID5A, ESRRA, ISL1, YBX3, UPF3B, ADRM1, AKNA, PDGFC, BEX3,
E2F1, SETSIP, ATF4, RNF207, TRIB3, RREB1, ZNF281, SOD1, PSMC6, IKBKG, ZIC2, PSME3, ARMCX3, POLR2L, MAPK10, ARID1A, SUCO, HDAC2, HNF4A, PHF19, P2RX7, CDON, ZNF580, FZR1, CDK1,
SLC39A5, ARRDC4, GADD45G, CTCFL, LARP4B, ETV2, DIRAS1, DNA2, ADCY5, PSMF1, POU2F2, TNF, FGF4, NUB1, CARD10, MCIDAS, RAP1A, FEZF2, KAT6B, PTPN1, GTF2F1, BAMBI, DNMT1, ATOH1, NFYC,
CLPX, JUND, LDB2, PTK2B, PHIP, SPEN, PAX6, RDX, PF4, GDF9, GTPBP1, TARDBP, RB1, SP1, ZXDA, SPRTN, IL25, TAB3, IL12B, ZC3H8, NKX2-5, VLDLR, FOXF1, CBFA2T3, FASLG,
TGFB1I1, MED10, BMP6, LYN, CUL1, PROP1, CCL3, DCTN1, RPS27A, AMELX, XDH, SYNJ2BP, NFIB, NHLRC1, OPRD1, GADD45A, KRT17, MAGED1, DMRT1, TOM1L1, FEZF1, F2R, BARHL1, CAB39, SEC22B,
MUC1, H2AZ1, PAX7, PLAG1, CTBP1, MAPK15, MAP3K10, NCOR1, TRIM67, SMAD4, NOG, PACSIN3, CCND3, FZD4, CHURC1-FNTB, CHRNA3, ERP29, CBFB, FOS, ASH1L, GTF2A2, FOXN4, SH3D19, PSMD3, PRKAB1,
SKAP1, NR4A3, GJA1, RAP2B, DVL3, TIPARP, ADCY8, CDH1, IL24, GHR, WNT6, NRP1, MYLIP, COPS8, ANKRD49, HAND1, SKIC8, SMARCA4, HERPUD1, RNF14, NR5A2, NPAT, TAF1L, SERTAD3, APOE,
NCK1, ACVR1B, NFIL3, DDX3X, NAMPT, PPP1R3G, KAT8, ASB9, LMO2, VPS28, MEIS1, IFT74, HSPA2, SMAD5, SNX33, S100A8, STAT3, FHL5, RXRB, NPAS2, TRIB1, AGO2, ADD1, TRIM16, PMAIP1,
IL1A, FOXJ1, SKI, P2RX1, ZEB1, MAGI3, FHL2, ZXDC, TGFB1, CKAP2, C1QTNF1, PRKD1, BMP7, MMS19, MDFI, ELF2, HMX2, CCL19, EDNRA, JARID2, FZD7, MED17, CNTN2, BLOC1S2, RAB1B,
INSIG1, ANG, SLC27A1, CITED1, SOCS5, RBMS3, SUB1, ALYREF, TET1, MAP2K1, JTB, IFNA5, TFB2M, CD63, ATF6B, ETV6, PHKG2, CD4, SMARCD1, LILRB1, SALL4, IL31RA, SENP1, TLE1, ABLIM3,
TSC2, CSRNP1, SUPT4H1, MED13, ARFGAP1, NFATC2IP, FGF2, FKBP14, MSGN1, FGFR3, VTN, FHOD1, PRDM16, UTS2, OSR1, IRF2, SREBF1, INS, CTNNB1, NKD1, AIF1, ATF5, ITGA3, MAS1, ZNF326,
ZBTB38, NEK10, BOLL, GREM1, POU3F1, IL10, RET, ZFP90, MAML3, PPARG, C5, SPIDR, FOXD1, SETD3, CEBPE, BAK1, PRKAR1A, ADORA1, ALDH1A2, WNT5A, IRF6, MAP3K8, CIB1, PSMD10, PLA2G1B,
DDX39B, IFNA2, TBX21, ARL2BP, CDKN1C, PDE5A, MADD, GATA1, SOHLH1, TNFRSF14, POU4F2, PRG3, SSBP3, PUS1, ITGA2, KAT2B, PILRB, RHBDD1, DNAJC3, MED12L, UBE2B, IL3, NTRK2, BEX1, PROK1,
CBLB, CTSC, GRIP1, PIAS2, MRTFA, CCL21, GATA4, PKD2, EBF1, RAI1, MAP3K6, CD74, CDX2, SIX3, CSPG4, DLX3, ARID3C, BMP5, IL27, RAMP1, MAPKAPK3, EIF2B5, PROK2, VANGL2, ZKSCAN3,
USF1, IQGAP1, PBX2, DAXX, ANGPTL8, AFAP1L2, EPC1, KPNA6, RNF168, SOST, POLR2H, AVP, CYFIP2, BMP3, TLR7, HFE, RHOQ, ATAD2B, TNFSF10, LRP5, GGA3, NAP1L2, ZNF711, ZMIZ1, COL1A1,
RPS4X, MAPK11, USP21, PDCD6, IFNA4, PSMA3, TLR6, ASTL, MAP3K4, MTA1, CD24, DDN, NR1I2, YBX1, OBI1, MUL1, PTF1A, ELOA, IFNA14, SERPINF2, AHI1, ZNF292, WNT4, PHOX2B, BDNF,
ACSL1, PTPN11, TBX1, SERTAD1, VEGFA, CRLF3, DLL4, TOPORS, MMD, AXIN1, MIF, MED24, SPDEF, NFIA, BAZ1B, TLX1, CCNH, ID2, ALS2, POU1F1, IFI16, LAT, TINF2, TNFRSF10A, SOX18,
NOTCH1, BCL3, STAR, CHEK1, NSD2, PRKAG1, MAP3K14, PDE6G, HPX, FBXL5, ASXL2, CD86, NSUN4, RELN, CCNB1, SLC6A4, GLIS2, RAP2C, PRLR, LMX1B, TTC5, HAX1, HJV, PDCD5, IFNB1,
ACVR1, FGF23, CDK4, NKX3-1, EGF, KLF1, BRPF1, PRKAR1B, HNF4G, KLF13, UBE2C, WIZ, TNFRSF8, CDK5, NEK4, KDM6B, LPCAT1, INHBC, HOXD13, ILF2, CLCF1, MEIS2, HPN, CASP8AP2, CNTF,
MAP3K15, ANK2, TRIP4, ZC3HAV1, NUDT16, IL9, FOXA1, SEMA4D, HCFC1, RAD50, SBNO2, FBXO22, ARRDC3, STK11, EDEM1, ATXN7L3, LIMS1, HSPB1, RTRAF, CNPY2, DMRTC2, SMPD1, WNT7B, NRG3, ADCY9,
ELF1, WNT3, TLR9, EPHA4, CNOT8, CCL20, NDFIP1, CSNK2A3, ARID1B, POLR2A, ALOX12, GALR1, CASP9, NAT8B, CDC20, ANAPC1, ZP3, MAD2L2, POU5F1, PLAC8, FOXA3, PRKACG, PHB1, PPP2R5A, ALOX12B,
INHBE, PAX1
